Organism: Mus musculus
Source: miEAA, miRTarBase mature

microRNAs (4):
mmu-miR-466d-5p, mmu-miR-466i-5p, mmu-miR-466k, mmu-miR-466l-5p

microRNA set: Ms4a5
